Curated Gene Ontology annotations of one organism
Evidence codes: ISS sequence or structural similarity

plastid (cellular component, GO:0009536)
- matK (Maturase): located in, ISS PMID:10588717

Organism: Oryza longiglumis
